Gene set: STK17A
Organism: Homo sapiens
Source: Harmonizome dataset MSigDB Cancer Gene Co-expression Modules
Set type: co-expressed gene
Association: gene-gene associations by co-expression of genes across collections of microarray samples
Measurement: gene expression by microarray or RNA-seq
serine/threonine kinase 17a. This gene is a member of the DAP kinase-related apoptosis-inducing protein kinase family and encodes an autophosphorylated nuclear protein with a protein kinase domain. The protein has apoptosis-inducing activity. [provided by RefSeq, Jul 2008] (NCBI Entrez Gene Database, 9263)
Link: http://www.broadinstitute.org/gsea/msigdb/cards/MORF_STK17A

Genes (171):
ABCA1 ABCB9 ABO ADAM20 ADCY3 ADCYAP1 AFF2 AMFR AMMECR1 AOC4P AQP5 AQP7 ARL3 ATP6V0A2 BAHD1 BCL2 BMP10 BNIP1 BRD1 C1orf216 CAMK2G CASP10 CCKAR CD3E CD6
CEP135 CLOCK CMA1 CNKSR1 COL19A1 COLQ COX6A2 CPZ CRHR1 CTRL CYP11A1 CYP2D6 CYP2E1 DAPK2 DGCR5 DKK4 DNAJC16 DOCK1 DPT DRC3 DTNA DTX4 ELAVL2 ENTREP1 EPHB2
ESR1 EXTL3 FIG4 FLJ16124 FLT1 FNTB FOSL1 FUT6 GJB5 GLE1 GNPAT GPATCH8 GPR15 GRIK5 GRIP2 HNF1A HOXD4 HTR1B HTR4 HTR7 IKBKE IL13 ITIH4 ITPR2 IVL
JAG1 JRK KANK2 KANK3 KAT8 KCNA5 KLHL18 KRR1 KRT33A KRT86 LTBP4 MAGEA9 MAGI1 MC2R MC5R MFN1 MSL3 MSX1 MT4 MYC MYO9B MYT1 NCKIPSD NF1 NOS2
NPFF NR2F1 NRTN NXPE3 OPRL1 OSBP P2RY10 PAX7 PAX9 PAXIP1 PIGB PIGR PIK3C2A PIK3CB PLEKHB1 POFUT2 POLR2K POU6F1 POU6F2 PRKACA PVR RASSF1 RBBP8 RPS6KB2 RXRG
S100A5 SCAMP1 SCAPER SDC3 SEZ6L SIM2 SIX3 SLC13A2 SLC16A5 SLC18A1 SLC22A24 SLC22A6 SLC24A1 SLC2A1 SLC30A3 SLC33A1 SLC46A3 SLC4A3 SLC6A11 SPEF1 SSTR5 STK17A SULT4A1 SYNJ2 SYT5
TBC1D22A TBX19 TBX5 TBXT TENM4 TFDP2 TMEM11 TMEM94 TMPRSS6 TNFRSF25 TNKS TUBGCP4 VKORC1 WT1 ZBTB14 ZBTB22 ZBTB40 ZKSCAN3 ZNF157 ZNF500 ZNF592
